cholesterol catabolic process
Danio rerio, Gene Ontology annotations

The chemical reactions and pathways resulting in the breakdown of cholesterol, cholest-5-en-3 beta-ol, the principal sterol of vertebrates and the precursor of many steroids, including bile acids and steroid hormones.

Identifier: GO:0006707
Synonyms: cholesterol breakdown; cholesterol catabolism; cholesterol degradation
Parent terms: is a cholesterol metabolic process; is a sterol catabolic process; is a alcohol catabolic process
Aspect: biological process
Evidence codes: IBA biological aspect of ancestor; IEA electronic annotation

Genes annotated directly (4):
- cyp46a1.5 (cytochrome P450, family 46, subfamily A, polypeptide 1, tandem duplicate 5): involved in, IEA; IBA
- cyp46a1.3 (cytochrome P450 family 46 subfamily A member 1, tandem duplicate 3): involved in, IEA
- cyp7a1 (cytochrome P450 family 7 subfamily A member 1): involved in, IEA
- cyp46a1.2 (cytochrome P450 family 46 subfamily A member 1, tandem duplicate 2): involved in, IEA
